Organism: Escherichia coli K-12
Source: Gene Ontology annotations
Aspect: molecular function
Evidence codes: EXP inferred from experiment; IDA direct assay; IEA electronic annotation

Genes annotated directly (2):
- rbsD: enables, IDA PMID:15060078; IEA
- fucU (L-fucose mutarotase): enables, EXP PMID:15060078; EXP PMID:19524593; IEA

GO term: D-ribose pyranase activity
Catalysis of the reactions: beta-D-ribopyranose = beta-D-ribofuranose, and beta-allofuranose = beta-allopyranose.
Identifier: GO:0062193
Parent terms: is a intramolecular transferase activity
